GO term: regulation of cell adhesion involved in heart morphogenesis
Species: Sus scrofa
Database: Gene Ontology annotations
Description: Any process that modulates the extent of cell adhesion contributing to the shaping of the heart.
Identifier: GO:0061344
Parent terms: is a regulation of cell adhesion
Regulates: regulates cell adhesion involved in heart morphogenesis
Aspect: biological process
Evidence codes: IEA electronic annotation

Genes annotated directly (1):
- NOTCH1 (notch receptor 1): involved in, IEA
